Transcription factor: MTERF4 (mitochondrial transcription termination factor 4)
Species: Homo sapiens
Database: ChEA3, ARCHS4 co-expression library
Content: the 300 genes whose expression follows the factor's most closely across public RNA-seq samples

Co-expressed genes (300):
SDAD1 TRAV8-3 C1QBPP1 SDAD1P2 CORO7-PAM16 RPL17P41 SUPT4H1 SYNCRIP MRPL32 IFITM8P SEC13P1 FAM177A1 TNFRSF4 CALHM5 IER3IP1 FTH1P7 IFITM9P RPP21 RPS27P15 SLC6A12 PPFIBP2 OR7D2 KPNA1 IRF7 CORO7
FTH1P11 C1QBP ZMYND12 HELB UBAP1L GRAMD4P3 ASF1A RPL34P34 ZNF329 RIT1 BCKDHA TRPV5 DPH5 BNIP3P28 KHDC1 PADI4 FBXO24 GIMAP7 ZNF257 NBPF3 FCMR ZNF726 NBPF1 IKBKB NUGGC
CDC42SE2 FTH1P3 RPL17P26 B2M HNRNPR TSC2 GIMAP5 LRRC57 PGBD5 TRAC LDLRAP1 FTH1P4 GRAP2 GPR55 SLC12A9 SELENOK MRPS9 RNF5P1 IL16 WIPF1 P2RY10 RPS3AP47 TBXA2R MAP3K12 RHOH
LRWD1 TCF7 RGS10 RASGRP2 MAX GIMAP1 CYTH1 TREML1 IL7R LRRC59 PASK LAT DAPP1 RPL24P4 HACE1 SCGB1C2 CD28 WHAMMP2 LY6G6F MAP3K7CL SLA2 DDX11L9 SLC52A3 RASA3 TBC1D10C
CD226 CXCR2P1 NIBAN2 ABCD3 RGS18 CD247 SMDT1 PCDHB1 NT5C3A PPBPP2 BEND2 TUBA8 MAP4K2 NAT8B ZNF675 POLQ MAPKAPK5 PTPRCAP TRAF3IP3 DDX11L10 ETS1 PIK3IP1 CABP5 CTNNA1 PHACTR4
ZNF37A NOTCH2NLA PEX16 ALOX12 ZAP70 TRAPPC3L PTPN18 GSTA6P PTCRA ACAP1 TUBB1 CCDC88C CD3E CAMK4 BLK SNCAIP IKZF1 AQP10 EVL CAVIN2 NLRC3 SCGB1C1 MBNL1 PRAM1 ITK
ACRBP LIMD2 TMC8 P2RY8 RASAL3 HACD4 RUFY1 ARHGAP45 MLH3 CMTM5 DDX11L2 PF4V1 SELP HLA-E SRSF8 SMIM5 PCED1B GP9 MSNP1 CFAP161 CLEC1B DNAJC22 FGD3 FYB1 CYTIP
SH3BGRL2 CCR7 GP1BA SMG9 GP6 PTPRC DDX11L1 GIMAP1-GIMAP5 SYNRG SDAD1P1 GSDMD CD5 SERPINH1 MMD CARMIL2 CD37 TSPAN33 GNG12 PPBP SPX NT5M OLA1P3 RCAN3 GANAB GVINP1
PTP4A2P2 NLRC5 ACTN4 CD48 ENKUR CRLF3 GIMAP6 LEF1 LETM2 TMEM140 KIF2A GIMAP2 PCF11 WHAMMP3 GRAP ZNF383 OST4 PLOD1 LCK CD6 GIMAP4 NECTIN2 ZNF626 THEM5 MYOF
FRMD3 STEAP2 KIF28P TNFRSF25 KDM2B SWSAP1 ARHGDIB TRBC2 SNAP23 TC2N PDE3B COA1 AGBL5 CD53 ARHGEF1 PIK3CD PLA2G12A DDX11L16 RPL17P20 PIP4P2 EPHA2 SPOCK2 WDR76 RBL2 SZT2
MINDY1 MARCHF2 SLC4A2 CRBN BTN3A1 S100PBP TRAT1 MSL3 CPNE5 TMEM204 CAVIN1 MFNG CCDC28B NACC1 RABGAP1L CCDC175 METTL21EP SEPTIN6 PRDM5 MTMR14 RASGRP1 CYLD LGALS12 ANLN VAT1
TESPA1 SEPTIN1 RAB37 BTN3A3 CETP HCLS1 IPO7 SEMA4D TRMO PLCB3 TMC6 P4HB TRBV5-1 FLI1 HMGB1P37 STK4 EIF4G1 TPT1P4 PAIP2 CHMP7 GABPB2 RRM2P3 BIN2 GALNT2 RCSD1
